Organism: Homo sapiens
Source: CellMarker 2.0
Tissue: Nose
Condition: normal

Marker genes (5):
- CD19 (CD19 molecule): experiment (PMID 34253636)
- CD27 (CD27 molecule): experiment (PMID 31883847)
- CD38 (CD38 molecule): experiment (PMID 31883847, 34253636)
- Igd: experiment (PMID 31883847)
- SDC1 (syndecan 1): reported as CD138; experiment (PMID 31883847, 34253636)

Cell type: Plasma cell, Nose
Cell Ontology: CL:0000786
Papers: Allergen-specific IgG + memory B cells are temporally linked to IgE memory responses. The Journal of allergy and clinical immunology 2019 (PMID 31883847) | PD-1 + CXCR5 - CD4 + Th-CXCL13 cell subset drives B cells into tertiary lymphoid structures of nasopharyngeal carcinoma. Journal for immunotherapy of cancer 2021 (PMID 34253636)
